Organism: Homo sapiens
Source: miEAA, GO Annotations indirect mature

microRNAs (281):
hsa-miR-324-3p, hsa-miR-508-5p, hsa-miR-4635, hsa-miR-675-5p, hsa-miR-6848-3p, hsa-miR-512-5p, hsa-miR-7110-5p, hsa-miR-6777-5p, hsa-miR-484, hsa-miR-6837-5p, hsa-miR-595, hsa-miR-6802-3p, hsa-miR-1207-5p, hsa-miR-221-3p, hsa-miR-3065-3p, hsa-miR-362-3p, hsa-miR-342-3p, hsa-miR-122-5p, hsa-miR-4472, hsa-miR-371b-5p, hsa-miR-155-5p, hsa-miR-766-3p, hsa-miR-873-3p, hsa-miR-146a-5p, hsa-miR-1275,
hsa-miR-6771-3p, hsa-miR-218-5p, hsa-miR-30b-3p, hsa-miR-18b-5p, hsa-miR-5581-5p, hsa-miR-6890-3p, hsa-miR-506-3p, hsa-miR-23b-3p, hsa-miR-637, hsa-miR-6883-5p, hsa-miR-765, hsa-miR-24-3p, hsa-miR-759, hsa-miR-1182, hsa-miR-875-3p, hsa-miR-5197-3p, hsa-miR-17-5p, hsa-miR-30a-3p, hsa-miR-376b-3p, hsa-miR-185-5p, hsa-miR-21-5p, hsa-miR-665, hsa-miR-4272, hsa-miR-4703-5p, hsa-miR-663a,
hsa-miR-1304-3p, hsa-miR-1-3p, hsa-miR-9-5p, hsa-miR-6790-3p, hsa-miR-92a-2-5p, hsa-miR-3148, hsa-miR-1237-5p, hsa-miR-192-3p, hsa-miR-30e-5p, hsa-miR-5698, hsa-miR-2276-3p, hsa-miR-335-5p, hsa-miR-4651, hsa-miR-1303, hsa-miR-6821-3p, hsa-miR-612, hsa-miR-767-5p, hsa-miR-4447, hsa-miR-20b-5p, hsa-miR-203a-3p, hsa-miR-29a-3p, hsa-miR-192-5p, hsa-miR-7-5p, hsa-miR-3941, hsa-miR-1908-5p,
hsa-miR-4282, hsa-miR-766-5p, hsa-miR-6720-5p, hsa-miR-216b-5p, hsa-miR-6787-5p, hsa-miR-510-5p, hsa-miR-5192, hsa-miR-146b-5p, hsa-miR-5093, hsa-miR-6752-5p, hsa-miR-423-3p, hsa-miR-877-5p, hsa-miR-6894-5p, hsa-miR-148a-5p, hsa-miR-130a-3p, hsa-miR-6721-5p, hsa-miR-216a-5p, hsa-miR-412-3p, hsa-miR-4728-5p, hsa-miR-633, hsa-miR-4450, hsa-miR-30c-5p, hsa-miR-6852-5p, hsa-miR-6878-5p, hsa-miR-6715b-3p,
hsa-miR-3175, hsa-miR-7154-3p, hsa-miR-101-3p, hsa-miR-4706, hsa-miR-5194, hsa-miR-5189-5p, hsa-miR-124-5p, hsa-miR-378a-5p, hsa-miR-149-5p, hsa-miR-371a-5p, hsa-miR-6825-5p, hsa-miR-4476, hsa-miR-3942-5p, hsa-miR-661, hsa-miR-3646, hsa-miR-496, hsa-miR-6512-3p, hsa-miR-19b-3p, hsa-miR-6124, hsa-miR-4797-5p, hsa-miR-29b-3p, hsa-miR-1909-3p, hsa-miR-616-5p, hsa-miR-6864-3p, hsa-miR-193b-3p,
hsa-miR-1266-5p, hsa-miR-4533, hsa-miR-34a-5p, hsa-miR-382-5p, hsa-miR-4697-5p, hsa-miR-5010-5p, hsa-miR-7705, hsa-miR-30a-5p, hsa-miR-6842-5p, hsa-miR-196a-3p, hsa-miR-6753-3p, hsa-miR-1252-3p, hsa-miR-5087, hsa-miR-7153-3p, hsa-miR-6854-5p, hsa-miR-590-5p, hsa-miR-422a, hsa-miR-4749-5p, hsa-miR-6785-5p, hsa-miR-3179, hsa-miR-4685-5p, hsa-miR-16-5p, hsa-miR-329-3p, hsa-miR-4667-5p, hsa-miR-4756-5p,
hsa-miR-383-3p, hsa-miR-100-5p, hsa-miR-211-5p, hsa-miR-3187-5p, hsa-miR-4485-5p, hsa-miR-8075, hsa-miR-935, hsa-miR-3141, hsa-miR-601, hsa-miR-7153-5p, hsa-miR-4297, hsa-miR-141-3p, hsa-miR-128-3p, hsa-miR-373-5p, hsa-let-7b-5p, hsa-miR-4700-5p, hsa-miR-129-5p, hsa-miR-6783-5p, hsa-miR-3152-3p, hsa-miR-4742-3p, hsa-miR-5681a, hsa-miR-1225-3p, hsa-miR-4528, hsa-miR-7113-5p, hsa-miR-4693-3p,
hsa-miR-3978, hsa-miR-6131, hsa-miR-144-3p, hsa-miR-625-5p, hsa-miR-8089, hsa-miR-8485, hsa-miR-30b-5p, hsa-miR-483-5p, hsa-miR-4723-5p, hsa-miR-124-3p, hsa-miR-3672, hsa-miR-20a-5p, hsa-miR-15b-5p, hsa-miR-6736-3p, hsa-miR-193b-5p, hsa-miR-302a-5p, hsa-miR-6756-5p, hsa-miR-4524b-3p, hsa-miR-4468, hsa-miR-6880-3p, hsa-miR-7847-3p, hsa-miR-4534, hsa-miR-186-3p, hsa-miR-6857-5p, hsa-miR-1253,
hsa-miR-3116, hsa-miR-423-5p, hsa-miR-548e-5p, hsa-miR-4739, hsa-miR-199a-5p, hsa-miR-519d-3p, hsa-miR-1285-3p, hsa-miR-6716-3p, hsa-miR-8069, hsa-miR-574-3p, hsa-miR-6722-3p, hsa-miR-7107-3p, hsa-miR-5701, hsa-miR-6742-3p, hsa-miR-149-3p, hsa-miR-6860, hsa-miR-3663-5p, hsa-miR-6738-5p, hsa-miR-939-3p, hsa-miR-4488, hsa-miR-93-5p, hsa-miR-92a-3p, hsa-miR-6849-3p, hsa-miR-3910, hsa-miR-6876-5p,
hsa-miR-215-5p, hsa-miR-4525, hsa-miR-3618, hsa-miR-6843-3p, hsa-miR-4518, hsa-miR-1248, hsa-miR-6782-5p, hsa-miR-30d-5p, hsa-miR-744-5p, hsa-miR-1914-3p, hsa-miR-6783-3p, hsa-miR-1910-5p, hsa-miR-4712-3p, hsa-miR-372-5p, hsa-miR-486-3p, hsa-miR-532-5p, hsa-miR-4428, hsa-miR-29c-3p, hsa-miR-1343-3p, hsa-miR-603, hsa-miR-6766-5p, hsa-miR-6787-3p, hsa-miR-4735-3p, hsa-miR-516a-5p, hsa-miR-6732-5p,
hsa-miR-3714, hsa-miR-6848-5p, hsa-miR-4763-3p, hsa-miR-608, hsa-miR-3976, hsa-miR-6870-5p, hsa-miR-320a-3p, hsa-miR-7161-3p, hsa-miR-106a-5p, hsa-miR-4779, hsa-miR-4665-5p, hsa-miR-133b, hsa-miR-8085, hsa-miR-4662a-5p, hsa-miR-18a-5p, hsa-miR-6731-5p, hsa-miR-29b-1-5p, hsa-miR-6846-5p, hsa-miR-3664-3p, hsa-miR-646, hsa-miR-7111-5p, hsa-miR-3925-5p, hsa-miR-6889-5p, hsa-miR-19a-3p, hsa-miR-1245b-3p,
hsa-miR-6838-3p, hsa-miR-3662, hsa-miR-2278, hsa-miR-1321, hsa-miR-6882-3p, hsa-miR-106b-5p

microRNA set: selective autophagy (GO:0061912)
